# negative regulation of death-inducing signaling complex assembly (GO:1903073)

Organism: Homo sapiens
Source: miEAA, GO Annotations indirect mature

microRNAs (12):
- hsa-miR-222-3p
- hsa-miR-3674
- hsa-miR-3929
- hsa-miR-203a-3p
- hsa-miR-6806-5p
- hsa-miR-26b-5p
- hsa-miR-92b-3p
- hsa-miR-135b-3p
- hsa-miR-4438
- hsa-miR-5680
- hsa-miR-92a-3p
- hsa-miR-4478
